GO term: nitrogen utilization
Species: Candida dubliniensis CD36
Database: Gene Ontology annotations
Description: A series of processes that forms an integrated mechanism by which a cell or an organism detects the depletion of primary nitrogen source, usually ammonia, and then activates genes to scavenge the last traces of the primary nitrogen source and to transport and metabolize alternative nitrogen sources. The utilization process begins when the cell or organism detects nitrogen levels, includes the activation of genes whose products detect, transport or metabolize nitrogen-containing substances, and ends when nitrogen is incorporated into the cell or organism's metabolism.
Identifier: GO:0019740
Parent terms: is a response to nutrient levels; is a intracellular nitrogen homeostasis
Child terms with annotated genes: ammonia assimilation cycle (3)
Aspect: biological process
Evidence codes: IEA electronic annotation

Genes annotated directly (1):
- GAP1 (Gap1p): acts upstream of or within, IEA

Further genes annotated to more specific terms (3):
GDH3, GLT1, GLN1
